# ovulation

Organism: Homo sapiens
Source: Harmonizome dataset GO Biological Process Annotations 2015
Set type: biological process

The release of a mature ovum/oocyte from an ovary. (Gene Ontology, GO_0030728)

Genes (16):
ADAMTS1 AFP CYP17A1 EREG FOXO3 HPGD IL4R IMMP2L KMT2B LEP MMP19 NOS3 PGR PTGS2 SIRT1 TNFAIP6

Link: http://amigo.geneontology.org/amigo/term/GO:0030728
